Organism: Homo sapiens
Source: Harmonizome dataset GeneSigDB Published Gene Signatures
Set type: PubMedID
Association: gene-PubMedID associations by PubMedID of publication reporting gene signature
Measurement: association by data aggregation

Genes (18):
JADE1, NR0B2, DHX40, RABEP1, PKN2, SEPTIN7, G0S2, ACTN1, ZBTB16, ALAS1, C9, CELA1, GALNT11, RBPMS, HPS4, DBT, BYSL, ST3GAL5

Gene list: 17286852-Table4
Study: PMID:17286852
Link: http://genesigdb.org/genesigdb/signaturedetail.jsp?signatureId=17286852-Table4
